positive regulation of potassium ion export across plasma membrane (GO:1903766)
Mus musculus, miEAA, GO Annotations indirect mature

microRNAs (3):
- mmu-miR-190a-5p
- mmu-miR-541-5p
- mmu-miR-1a-3p
